# RNA Polymerase II Transcription

Organism: Homo sapiens
Source: Enrichr library Reactome Pathways 2024
Set type: genes taking part in a curated pathway
Resource: https://reactome.org/download-data

Genes (1359):
ABCA6, ABL1, ACTL6A, ACTL6B, ADRM1, AFF4, AGO1, AGO2, AGO3, AGO4, AGRP, AIFM2, AKT1, AKT2, AKT3, ALYREF, ANAPC1, ANAPC10, ANAPC11, ANAPC15, ANAPC16, ANAPC2, ANAPC4, ANAPC5, ANAPC7,
APAF1, APOE, AR, ARID1A, ARID1B, ARID2, ARID3A, ARNT, ARNT2, ASH2L, ATAD2, ATF2, ATM, ATP1B4, ATR, ATRIP, ATXN3, AURKA, AURKB, AUTS2, AXIN1, BANP, BARD1, BAX, BBC3,
BCL2L11, BCL2L14, BCL6, BDNF, BGLAP, BID, BIRC5, BLK, BLM, BMAL1, BMI1, BMP2, BNIP3L, BRCA1, BRD1, BRD2, BRD7, BRIP1, BRPF1, BRPF3, BTG1, BTG2, CALM1, CAMK2A, CAMK2B,
CAMK2D, CAMK2G, CAMK4, CARM1, CASC3, CASP1, CASP10, CASP2, CASP6, CAT, CAV1, CBFB, CBX2, CBX3, CBX4, CBX5, CBX6, CBX8, CCN2, CCNA1, CCNA2, CCNB1, CCNC, CCND1, CCND2,
CCND3, CCNE1, CCNE2, CCNG1, CCNG2, CCNH, CCNK, CCNT1, CCNT2, CDC16, CDC23, CDC25C, CDC26, CDC27, CDC40, CDC7, CDC73, CDK1, CDK12, CDK13, CDK2, CDK4, CDK5, CDK5R1, CDK6,
CDK7, CDK8, CDK9, CDKN1A, CDKN1B, CDKN2A, CDKN2B, CEBPB, CGA, CGB3, CHD3, CHD4, CHEK1, CHEK2, CHM, CHTOP, CITED1, CITED2, CITED4, CLDN5, CLP1, CNOT1, CNOT10, CNOT11, CNOT12,
CNOT2, CNOT3, CNOT4, CNOT6, CNOT6L, CNOT7, CNOT8, CNOT9, COL1A1, COL1A2, COX4I1, COX4I2, COX5A, COX5B, COX6A1, COX6A2, COX6B1, COX6B2, COX6C, COX7A1, COX7A2, COX7A2L, COX7B, COX7C, COX8A,
COX8C, COXFA4, CPAP, CPSF1, CPSF2, CPSF3, CPSF4, CPSF6, CPSF7, CR1, CRADD, CREB1, CREBBP, CRH, CSF1R, CSF2 GENE, CSNK2A1, CSNK2A2, CSNK2B, CSTF1, CSTF2, CSTF2T, CSTF3, CTDP1, CTLA4,
CTNNB1, CTR9, CTSK, CTSL, CTSV, CUL1, CYCS, DAXX, DDB2, DDIT3, DDIT4, DDX39A, DDX39B, DEK, DGCR8, DHX38, DLL1, DLX5, DLX6, DNA2, DPY30, DYRK2, E2F1, E2F4, E2F5,
E2F6, E2F7, E2F8, EAF1, EAF2, EED, EGFR, EHMT1, EHMT2, EIF4A3, ELF1, ELF2, ELL, ELL2, ELL3, ELOA, ELOA2, ELOB, ELOC, EP300, EPC1, ERBB2, ERCC2, ERCC3, ESR1,
ESR2, ESRRA, ESRRB, ESRRG, EXO1, EZH2, FANCC, FANCD2, FANCI, FAS, FASLG, FBXO32, FIP1L1, FKBP5, FOS, FOXG1, FOXO1, FOXO3, FOXO4, FOXO6, FOXP3, FURIN, FYTTD1, FZR1, G6PC1,
G6PD, GAD1, GAD2, GADD45A, GAMT, GATA1, GATA2, GATA3, GATA4, GATAD2A, GATAD2B, GCK, GEM, GLI2, GLI3, GLS, GLS2, GP1BA, GPAM, GPI, GPRIN1, GPS2, GPX2, GRIA2, GRIN2A,
GRIN2B, GSK3B, GSR, GTF2A1, GTF2A2, GTF2B, GTF2E1, GTF2E2, GTF2F1, GTF2F2, GTF2H1, GTF2H2, GTF2H3, GTF2H4, GTF2H5, H19, H2AB1, H2AC14, H2AC18, H2AC20, H2AC4, H2AC6, H2AC7, H2AJ, H2AX,
H2AZ2, H2BC1, H2BC11, H2BC12, H2BC12L, H2BC13, H2BC14, H2BC15, H2BC17, H2BC21, H2BC26, H2BC3, H2BC4, H2BC5, H2BC9, H3-3A, H3C15, H3C8, H4C1, HAND2, HDAC1, HDAC10, HDAC11, HDAC2, HDAC3,
HDAC4, HDAC5, HDAC6, HDAC7, HDAC8, HDAC9, HES1, HEY1, HEY2, HIGD1C, HIPK1, HIPK2, HIVEP3, HNF4A, HNF4G, HSPD1, HTT, HUS1, ICE1, ICE2, IFNG, IGFBP1, IGFBP3, IHH, IL2,
IL2RA, IL3, IL6, ING2, ING5, INS, INTS1, INTS10, INTS11, INTS12, INTS13, INTS14, INTS2, INTS3, INTS4, INTS5, INTS6, INTS7, INTS8, INTS9, IQSEC3, IRAK1, ITCH, ITGA2B, ITGA4,
ITGA5, ITGAL, ITGBL1, IWS1, JAG1, JMY, JUN, JUNB, KAT2A, KAT2B, KAT5, KAT6A, KCNIP3, KCTD1, KCTD15, KCTD6, KDM5B, KIT, KLF4, KMT2A, KMT2B, KMT2C, KMT2D, KMT5A, KRABD3,
KRABD4, KRABD5, KRAS, L3MBTL1, L3MBTL2, LAMTOR1, LAMTOR2, LAMTOR3, LAMTOR4, LAMTOR5, LBR, LDB1, LEF1, LEO1, LGALS3, LIFR, LMO1, LMO2, LSM10, LSM11, LUZP4, MAF, MAGED1, MAGOH, MAGOHB,
MAML1, MAML2, MAML3, MAMLD1, MAP2K6, MAPK1, MAPK11, MAPK14, MAPK3, MAPKAP1, MAPKAPK5, MAX, MBD3, MDC1, MDM2, MDM4, MEAF6, MECP2, MED1, MED10, MED12, MED13, MED14, MED15, MED16,
MED17, MED20, MED23, MED24, MED25, MED26, MED27, MED30, MED31, MED4, MED6, MED7, MED8, MEF2C, MEN1, MET, MGA, MIR-224, MIR106A, MIR132, MIR137, MIR17, MIR18A, MIR20A, MIR215,
MIR24-1, MIR24-2, MIR26A1, MIR26A2, MIR27A, MIR302B, MIR378A, MIR675, MLH1, MLLT1, MLLT3, MLST8, MMP13, MNAT1, MOBP, MOV10, MRE11, MSH2, MSTN, MSX2, MT-CO1, MT-CO2, MT-CO3, MTA2, MTOR,
MYB, MYBL2, MYC, MYL9, NABP1, NABP2, NAMPT, NBN, NCBP1, NCBP2, NCOR1, NCOR2, NDRG1, NEDD4L, NELFA, NELFB, NELFCD, NELFE, NFATC2, NFE2, NFKB1, NFYA, NFYB, NFYC, NKX2-5,
NKX3-2, NLRC4, NOC2L, NOP2, NOTCH1, NOTCH2, NOTCH3, NOTCH4, NPAS4, NPM1, NPPA, NPY, NR0B1, NR0B2, NR1D1, NR1D2, NR1H2, NR1H3, NR1H4, NR1I2, NR1I3, NR2C1, NR2C2, NR2C2AP, NR2E1,
NR2E3, NR2F1, NR2F6, NR3C1, NR3C2, NR4A1, NR4A2, NR4A3, NR5A1, NR5A2, NR6A1, NRBF2, NRBP1, NUAK1, NUDT21, OCLN, OPRK1, OPRM1, PABPN1, PAF1, PAPOLA, PARP1, PAX5, PBRM1, PCBP4,
PCF11, PCGF2, PCGF5, PCGF6, PCK1, PCNA, PDPK1, PERP, PF4, PGR, PHAX, PHC1, PHC2, PHC3, PHF20, PIDD1, PIN1, PINK1, PIP4K2A, PIP4K2B, PIP4K2C, PIP4P1, PITX2, PLAGL1, PLK2,
PLK3, PLXNA4, PMAIP1, PML, PMS2, POLDIP3, POLR2A, POLR2B, POLR2C, POLR2D, POLR2E, POLR2F, POLR2G, POLR2H, POLR2I, POLR2J, POLR2K, POLR2L, POMC, POU2F1, POU2F2, POU4F1, POU4F2, PPARA, PPARD,
PPARG, PPARGC1A, PPARGC1B, PPM1A, PPM1D, PPP1R13B, PPP1R13L, PPP2CA, PPP2CB, PPP2R1A, PPP2R1B, PPP2R5C, PRDM1, PRDM7, PRDX1, PRDX2, PRDX6, PRELID1, PRELID3A, PRKAA1, PRKAA2, PRKAB1, PRKAB2, PRKACA, PRKAG1,
PRKAG2, PRKAG3, PRKCB, PRKCQ, PRMT1, PRMT5, PRMT6, PRR5, PSMA1, PSMA2, PSMA3, PSMA4, PSMA5, PSMA6, PSMA7, PSMB1, PSMB2, PSMB3, PSMB4, PSMB5, PSMB6, PSMB7, PSMC1, PSMC2, PSMC3,
PSMC4, PSMC5, PSMC6, PSMD1, PSMD11, PSMD12, PSMD13, PSMD14, PSMD2, PSMD3, PSMD6, PSMD7, PSMD8, PTEN, PTPN1, PTPN11, PTPN4, PVALB, RABGGTA, RABGGTB, RAD1, RAD17, RAD50, RAD51, RAD51D,
RAD9A, RAD9B, RARA, RARB, RARG, RB1, RBBP4, RBBP5, RBBP7, RBBP8, RBFOX1, RBFOX3, RBL1, RBL2, RBM14, RBM8A, RBPJ, RBX1, RELA, REST, RET, RETN, RFC2, RFC3, RFC4,
RFC5, RFFL, RGCC, RHEB, RHNO1, RICTOR, RING1, RMI1, RMI2, RNF111, RNF2, RNF34, RNGTT, RNMT, RNPS1, RNU1-1, RNU11, RNU12, RNU2-1, RNU4-1, RNU4ATAC, RNU5A-1, RORA, RORB, RORC,
RPA1, RPA2, RPA3, RPAP2, RPRD1A, RPRD1B, RPRD2, RPS27A, RPTOR, RRAGA, RRAGB, RRAGC, RRAGD, RRM2, RRM2B, RSPO3, RTF1, RUNX1, RUNX2, RUNX3, RXRA, RXRB, RXRG, RYBP, SARNP,
SATB2, SCMH1, SCO2, SEM1, SERPINB13, SERPINE1, SESN1, SESN2, SESN3, SETD1A, SETD1B, SETD9, SFN, SGK1, SIN3A, SIN3B, SIRT1, SIRT3, SKI, SKIC8, SKIL, SKP1, SKP2, SLBP, SLC2A3,
SLC38A9, SLU7, SMAD1, SMAD2, SMAD3, SMAD4, SMAD6, SMAD7, SMARCA2, SMARCA4, SMARCB1, SMARCC1, SMARCC2, SMARCD1, SMARCD2, SMARCD3, SMARCE1, SMURF1, SMURF2, SMYD2, SNAPC1, SNAPC2, SNAPC3, SNAPC4, SNAPC5,
SNRPB, SNRPD3, SNRPE, SNRPF, SNRPG, SNW1, SOCS3, SOCS4, SOD2, SOX2, SOX9, SP1, SP7, SPI1, SPP1, SRC, SREBF1, SRF, SRRM1, SRRT, SRSF1, SRSF11, SRSF2, SRSF3, SRSF4,
SRSF5, SRSF6, SRSF7, SRSF9, SSRP1, SST, SSU72, STAT1, STEAP3, STK11, STUB1, SUMO1, SUPT16H, SUPT4H1, SUPT5H, SUPT6H, SUZ12, SYMPK, SYT10, TAF1, TAF10, TAF11, TAF12, TAF13, TAF15,
TAF1L, TAF2, TAF3, TAF4, TAF4B, TAF5, TAF6, TAF7, TAF7L, TAF8, TAF9, TAF9B, TAL1, TBL1X, TBL1XR1, TBP, TBX5, TCEA1, TCF12, TCF3, TCF7, TCF7L1, TCF7L2, TEAD1, TEAD2,
TEAD3, TEAD4, TFAP2A, TFAP2B, TFAP2C, TFAP2D, TFAP2E, TFDP1, TFDP2, TGFA, TGFB1, TGIF1, TGIF2, THBS1, THOC1, THOC2, THOC3, THOC5, THOC6, THOC7, THRA, THRB, TIGAR, TJP1, TMEM219,
TNFRSF10A, TNFRSF10B, TNFRSF10C, TNFRSF10D, TNFRSF18, TNRC6A, TNRC6B, TNRC6C, TOP3A, TOPBP1, TP53, TP53AIP1, TP53BP2, TP53I3, TP53INP1, TP53RK, TP63, TP73, TPX2, TRIAP1, TRIM28, TRIM33, TRIM63, TRPC3, TSC1,
TSC2, TTC5, TWIST1, TWIST2, TXN, TXNIP, TXNRD1, U2AF1, U2AF1L4, U2AF2, UBA52, UBB, UBC, UBE2C, UBE2D1, UBE2D3, UBE2E1, UBE2I, UBE2S, UCMA, UPF3B, USP2, USP7, USP9X, UXT,
VDR, VEGFA, VENTX, WDR33, WDR5, WRN, WWOX, WWP1, WWTR1, XPO1, YAF2, YAP1, YBX1, YEATS4, YES1, YWHAB, YWHAE, YWHAG, YWHAH, YWHAQ, YWHAZ, YY1, ZC3H11A, ZC3H8, ZFHX3,
ZFP1, ZFP14, ZFP2, ZFP28, ZFP30, ZFP37, ZFP69, ZFP69B, ZFP90, ZFPM1, ZIK1, ZIM2, ZIM3, ZKSCAN1, ZKSCAN3, ZKSCAN4, ZKSCAN5, ZKSCAN7, ZKSCAN8, ZNF10, ZNF100, ZNF101, ZNF112, ZNF114, ZNF12,
ZNF124, ZNF133, ZNF135, ZNF136, ZNF138, ZNF14, ZNF140, ZNF141, ZNF143, ZNF154, ZNF155, ZNF157, ZNF160, ZNF169, ZNF17, ZNF175, ZNF18, ZNF180, ZNF184, ZNF189, ZNF19, ZNF195, ZNF197, ZNF2, ZNF20,
ZNF200, ZNF202, ZNF205, ZNF208, ZNF211, ZNF212, ZNF213, ZNF214, ZNF215, ZNF221, ZNF222, ZNF223, ZNF224, ZNF225, ZNF226, ZNF227, ZNF23, ZNF230, ZNF233, ZNF234, ZNF235, ZNF248, ZNF25, ZNF250, ZNF253,
ZNF254, ZNF256, ZNF257, ZNF26, ZNF263, ZNF264, ZNF266, ZNF267, ZNF268, ZNF273, ZNF274, ZNF28, ZNF282, ZNF285, ZNF286A, ZNF287, ZNF3, ZNF30, ZNF300, ZNF302, ZNF304, ZNF311, ZNF317, ZNF320, ZNF324,
ZNF324B, ZNF331, ZNF333, ZNF334, ZNF337, ZNF33A, ZNF33B, ZNF34, ZNF343, ZNF347, ZNF350, ZNF354A, ZNF354B, ZNF354C, ZNF37A, ZNF382, ZNF383, ZNF385A, ZNF394, ZNF398, ZNF41, ZNF415, ZNF416, ZNF417, ZNF418,
ZNF419, ZNF420, ZNF425, ZNF426, ZNF429, ZNF43, ZNF430, ZNF431, ZNF432, ZNF433, ZNF436, ZNF439, ZNF440, ZNF441, ZNF442, ZNF443, ZNF445, ZNF446, ZNF45, ZNF454, ZNF460, ZNF461, ZNF468, ZNF470, ZNF471,
ZNF473, ZNF479, ZNF480, ZNF483, ZNF484, ZNF485, ZNF486, ZNF490, ZNF492, ZNF493, ZNF496, ZNF500, ZNF506, ZNF510, ZNF514, ZNF517, ZNF519, ZNF521, ZNF528, ZNF529, ZNF530, ZNF540, ZNF543, ZNF544, ZNF546,
ZNF547, ZNF548, ZNF549, ZNF550, ZNF551, ZNF552, ZNF554, ZNF555, ZNF556, ZNF557, ZNF558, ZNF559, ZNF560, ZNF561, ZNF562, ZNF563, ZNF564, ZNF565, ZNF566, ZNF567, ZNF568, ZNF569, ZNF570, ZNF571, ZNF573,
ZNF577, ZNF582, ZNF583, ZNF584, ZNF585A, ZNF585B, ZNF586, ZNF587, ZNF589, ZNF595, ZNF596, ZNF597, ZNF599, ZNF600, ZNF605, ZNF606, ZNF607, ZNF610, ZNF611, ZNF613, ZNF614, ZNF615, ZNF616, ZNF619, ZNF620,
ZNF621, ZNF624, ZNF625, ZNF626, ZNF627, ZNF641, ZNF649, ZNF655, ZNF658, ZNF658B, ZNF660, ZNF662, ZNF664, ZNF665, ZNF667, ZNF668, ZNF669, ZNF670, ZNF671, ZNF675, ZNF676, ZNF677, ZNF678, ZNF679, ZNF680,
ZNF681, ZNF682, ZNF684, ZNF688, ZNF689, ZNF691, ZNF692, ZNF696, ZNF697, ZNF699, ZNF70, ZNF700, ZNF701, ZNF702P, ZNF703, ZNF704, ZNF705A, ZNF705D, ZNF705EP, ZNF705G, ZNF706, ZNF707, ZNF708, ZNF709, ZNF71,
ZNF710, ZNF711, ZNF713, ZNF714, ZNF716, ZNF717, ZNF718, ZNF721, ZNF724, ZNF726, ZNF726P1, ZNF727, ZNF729, ZNF730, ZNF732, ZNF735, ZNF736, ZNF737, ZNF738, ZNF74, ZNF740, ZNF746, ZNF747, ZNF749, ZNF750,
ZNF75A, ZNF75CP, ZNF75D, ZNF761, ZNF764, ZNF767P, ZNF77, ZNF770, ZNF771, ZNF772, ZNF773, ZNF774, ZNF775, ZNF776, ZNF777, ZNF778, ZNF782, ZNF785, ZNF786, ZNF79, ZNF790, ZNF791, ZNF792, ZNF793, ZNF799,
ZNF804B, ZNF839, ZNF840P, ZNF860, ZNF875, ZNF92, ZNF99, ZSCAN25, ZSCAN32
